Relations of Homo sapiens MAFA in MSigDB transcription factor motif sets, through Pathway Commons

MAFA has its expression controlled by ATP12A; LEF1; MAZ; MEF2A.